Organism: Homo sapiens
Source: Harmonizome dataset COSMIC Cell Line Gene CNV Profiles
Set type: cell line
Association: gene-cell line associations by copy number variation of gene across cell lines
Measurement: copy number variation by microarray

Low copy number (7):
- GIMD1 (GIMAP family P-loop NTPase domain containing 1)
- TRIM16 (tripartite motif containing 16)
- SMARCA4 (SWI/SNF related BAF chromatin remodeling complex subunit ATPase 4)
- OR51A4 (olfactory receptor family 51 subfamily A member 4)
- MACROD2 (mono-ADP ribosylhydrolase 2)
- MACROD2-AS1 (MACROD2 antisense RNA 1)
- DMD (dystrophin)

Gene list: FLO-1
Esophageal adenocarcinoma cell line. (BRENDA Tissue and Enzyme Source Ontology, BTO_0003641)
